Pancreatic carcinoma, familial
Homo sapiens, DisGeNET, all sources

UMLS: C2931038
Class: Neoplastic Process

Score 0.3 or more (9):
BRCA2 PALB2 CDKN2A PALLD BRCA1 KRAS SMAD4 RABL3 TP53

Score below 0.1, mostly text-mined (34):
ATM PALD1 H3P10 MSH6 PKHD1 ALPI ALPP CD47 CDH10 CDK2 CDKN1A CFTR CPB1 ERCC2 FANCC FANCG IAPP LCN2 MSH2 RNASEL S100A9 SPINK1 STK11 TIMP1 CDK2AP2
SUB1 RPP14 CHEK2 LAMTOR2 SF3B6 MAGT1 IDO2 GTF2H5 H3P8
